# PMC4589488 F3

Organism: Homo sapiens
Source: Enrichr library PFOCR Pathways 2023
Set type: genes read from a pathway figure of a published paper
Resource: https://pfocr.wikipathways.org/

Genes (15):
- BMP4 (bone morphogenetic protein 4)
- CDH1 (cadherin 1)
- CDH13 (cadherin 13)
- CDKN2A (cyclin dependent kinase inhibitor 2A)
- HLTF (helicase like transcription factor)
- ID4 (inhibitor of DNA binding 4)
- IRF8 (interferon regulatory factor 8)
- ITGA4 (integrin subunit alpha 4)
- MLH1 (mutL homolog 1)
- SEPTIN9 (septin 9)
- SFRP1 (secreted frizzled related protein 1)
- SFRP2 (secreted frizzled related protein 2)
- SLC5A8 (solute carrier family 5 member 8)
- TIMP3 (TIMP metallopeptidase inhibitor 3)
- VIM (vimentin)

Study: PMC4589488
